ARX (aristaless related homeobox)
Homo sapiens, ChEA3 tissue library, all tissues

Content: genes co-expressed with the factor in samples of this tissue

Co-expressed genes (300):
MIA2, GCG, TTR, CTC-563A5.4, TM4SF4, CHGB, MTND5P16, RP11-343C2.7, BEX1, UCN3, CPE, FAP, CTC-278L1.1, GAD2, CEP126, SCG5, CXXC4, CSRNP3, PCSK2, PAK3, NAA20, NTRK3, SCG2, CYSTM1, SCG3,
KCNH6, C18orf32, RP11-430H12.2, CFC1, TTC8, CADPS, RP11-460G11.2, CH17-140K24.5, JAKMIP2, REEP1, HYDIN2, RP11-385J1.3, SOX11, ARFGEF3, FXYD6-FXYD2, PFN2, DLX1, CFC1B, DNAL1, MAGI2, FAM110B, NOL4, MAP3K13, FBLL1, ZBED11,
CRMP1, RFX6, FBXO24, FXYD6, GTF2IRD1, AC006355.3, BEX2, CEP15, CRYBA2, GC, SCGB2A1, SLC29A4, SDHAF4, GPR119, PTPRN2, SLC30A8, CNTN4, MLLT11, PAX6, ATAT1, DLX5, GAD1, NBEA, ELL2, RAB3C,
RP11-597G23.1, MARK1, SPC25, CTC-830E23.1, RGS17, PDE1A, TMEM35A, BTF3L4, LYSMD1, ZNF462, COQ6, SACK1F, FOXA2, RIN2, RUFY3, RNASEK, ST8SIA5, RP11-33B1.1, NFE2L3P1, IMMP1L, SLC7A14, NKX2-2, TUSC3, ABI2, NREP,
KCNC4, SERTM1, RP11-384B12.2, DLX2, DPYSL2, BEX4, IFT81, PAFAH1B3, EGR1, TMEM236, ASXL3, SLC16A9, RGS4, PHKG1, MAP2, FAR2P2, TTC3P1, PPY2P, ELAPOR1, RP11-515E23.1, MORF4L1, NOSTRIN, MAP1B, AMER3, TTC23,
DPYSL5, HSD17B7, SCN3B, RIC3, ATP6V1D, SSR4, RIMBP2, BMERB1, MAPK10, TMED4, VSTM2A, WSB2, MOB1B, LOXL4, KLF2P2, CNNM1, SKINT1L, MARCHF6, ZNF429, TUBAP2, GNG4, STMN1, RINL, SERPINA10, PEMT,
ZC2HC1A, GPRASP3, ENPP2, SETBP1, NEUROD1, RNFT2, PPP1R9A, CCDC169, MYO3A, ZNF737, PARM1, FOXG1, FEZ1, SMIM14, RP11-5A11.1, SSBP2, SYT17, RP11-505K9.3, RP11-804M7.1, NFIA, BEX5, NPC1L1, SAMD5, PCDHB4, DMRTA2,
TMEM176B, MINDY4, SCGN, NCAM1, ZNF713, CACNA1D, ANKRD12, PCDHB13, SNTG1, SKA2, TMPRSS12, CCDC184, ZNF532, SOX6, ATP6V1G1, ANKRD42, CA5B, GDAP1, MAGED1, ANAPC13, DNAJC12, GRIA2, RAB21, MAGED4B, NRXN3,
KCNMB2, SELENOK, FAM161B, PNMA2, XKR4, MPPED2, INA, NME6, ARL3, VSX1, ARHGAP1, GIPR, COX7A2, DYNC2LI1, RUNDC3B, WNT4, ERLN, NDUFB3, GET1, CRPPA, KCTD19, GLS, RPAIN, CD200, CALM1P2,
ZNHIT6, KIF21A, CTC-281F24.3, CPLANE1, FZD3, CTB-167G5.6, QPCT, SP9, DPM3, KCNJ6, WNT9B, PJA1, GNG2, SKP1, AC007906.1, ETNK1, KIAA1210, RO60, GNPTG, KAT6B, KCNA5, RTN1, AC110926.4, PRLHR, RPL12P20,
PPP2R2B, COA3, PPM1K, EFNB3, ZNF662, MRLN, EFCAB5, ZNF677, TENM4, ELAVL3, NEK1, PCDH17, GABARAPL2, C2orf81, HSDL1, TERF2IP, RAB3B, ZFP14, UNC79, SLC38A4, HYCC2, BLCAP, AHI1, HS6ST3, SMIM22,
ACBD7, PCDHA4, DCAKD, IKZF4, DYNLT2B, AP3B2, DISP2, MRPL42, CSMD2, GABPB2, C1orf167, TMSB15B, MEAF6, DRAXIN, PPP2CB, COX16, DYNC1I2, HECW2, FADS6, NMNAT2, GTF2IP11, ZNF283, TTC3, WNK3, GRIA3
